# Pax7 (paired box 7)

Organism: Mus musculus
Source: ChIP-Atlas target genes
Method: ChIP-seq peaks within 1 kb of the transcription start site, averaged over public experiments; at most 1,000 genes are listed

Genes ranked by mean peak score (1000):
Tnk2, Gadd45b, Zfp408, Scrn1, Arsg, Hdac5, Rabl3, Gtf2e1, a, Tars1, Enthd1, Trim67, Lmcd1, Chka, Kdm5c, Elp1, Abitram, Apon, Nhsl3, Rbm25, Tssc4, Tssk6, Ndufa13, Jmjd1c, Cdhr17,
Mrps15, Mlx, Jun, Hexim2, Zfp317, Timm10, Ccdc17, Dusp23, Mtf2, Sft2d2, Myo10, Mrpl35, Pi4k2a, Ciz1, Zc3h6, Serbp1, Eif3h, Oacyl, Snx1, Pde1c, Pik3cb, Bzw1, Alkbh5, Riok3, Asmt,
Ddx56, Ube2n, Hjurp, A730008H23Rik, Stk38, Rab36, Pofut2, Tjp3, Ccdc162, Alad, Taf15, Syn3, Ankrd40, Plekhm1, Fam161b, Coq6, Klhdc8a, Pes1, Pdap1, Snx17, Eif2b4, Zfp688, Mthfsl, Ahsg, Rcor1,
Dus1l, Kif22, Anxa5, 1810062G17Rik, Tyw3, Cryz, Cnpy2, Zfp3, Mrpl21, Ighmbp2, Zfp473, Vrk3, Zfp382, Mthfs, Cox20, Dctpp1, Rab4b, Rsrc1, Eif3f, Grsf1, Cltc, Grk3, Tlx3, Gabpb2, Vps36,
Neurl3, Cenpu, Ddx39b, Sh3bgrl2, Tti2, Gnpat, Fsaf1, Adi1, Fgf12, Knl1, Ints10, Ccnl1, Taf5, Tcerg1, Rpl38, Ipo5, Slc33a1, Ssbp1, Atp10a, Mknk2, Stoml2, Rnft1, Alkbh3, Sipa1l1, Ctif,
Ppp6c, Ythdc1, Sema4b, Ctbp2, Rttn, Tfap4, Tmcc3, Stx18, Ushbp1, Babam1, Smarce1, Dmrta2, Surf6, Ncald, Ogt, Trp63, Ptdss1, Mterf3, Asph, Nuf2, Trim26, Nt5c3, Ran, Tcp1, Mrpl18,
Chordc1, Mrps31, Anapc5, Alkbh2, Six2, H3c14, Mphosph8, Ruvbl1, H3c15, H2ac19, H2ac18, Percc1, Ulk2, Inppl1, Rab2a, Sema6c, Dcp1a, Med6, Poc5, Rps7, Ccz1, Hes6, Scpep1, Spsb1, Gramd1b,
Krt23, Rabif, Pomt1, Atp5mc3, Eps15, Smarcal1, Socs5, Gjb3, Med23, Pacsin1, Adnp, Tars2, Znhit3, Wdr62, Stat3, Them4, Tgif1, Rpia, Cpsf1, Ndufs7, Cdhr1, Prpf18, Nktr, Rad54b, Mysm1,
Gne, Pals1, Zmym4, Pkd2l2, Trip12, Fbxo36, Sspn, Zfyve27, Ddx52, Fnbp1l, Macrod2, Mphosph6, H4c14, Naip2, Dennd6b, Heatr1, Bola3, Endov, Lrp10, Nsfl1c, Synj1, Coq8a, Scml4, Cib3, Atf3,
Rpl27, Gmppb, Mfap1b, Rtel1, Tet3, Ndufb8, Rbx1, Ufl1, Ccdc12, Polr1b, Psmg1, Tbc1d30, Ube2f, Ggnbp2, Septin5, Ppp6r3, Snrnp200, 1810024B03Rik, Atp6v1c2, Arhgef2, Rnmt, Mims1, Rufy3, Atp2b4, Eapp,
Lsm11, Serpina1f, Fnbp4, Wfdc16, Cdc37l1, Nhlrc1, Ankmy1, Bcar3, Pex3, Adat2, Tex14, Atg7, Hemk1, Bsdc1, Nudcd3, Wdr76, Mfap1a, Kdm5a, Nme1, Echs1, Sgk3, Nup54, Tbc1d7, Snx12, Best3,
Hlcs, Them5, Filip1l, Hectd2, Galk2, Negr1, Abhd11, Kbtbd3, Aasdhppt, Pgap1, Bola1, Idh1, Rnf207, Ybey, Mcm3ap, Iftap, Dcaf12, Igsf23, Taco1, 1500009L16Rik, Lsg1, 3425401B19Rik, Polg, Cdt1, Rab6a,
Wdr7, Pkm, Rad21, Wdr81, Chrna5, Gpatch8, Rrp15, Spc24, Arl6ip5, Got2, Parp4, Akr1b1, Vps45, Anapc15, Arhgef10l, Atp5po, Hspa8, Atl3, Rrp1, Gpd2, Odc1, Cep104, Chtop, AW549877, Kri1,
Fbxw7, Kdsr, Agk, Acp6, Gm12258, Wdr31, Mtmr3, Cops4, Ambra1, Slc24a2, Ddx41, Csnk1g2, Tcea1, Abhd17b, 1110059E24Rik, Tram1l1, Kansl3, Mterf2, Kmt2a, Brk1, Pax6, Mapt, Mrpl24, Ccng2, Trip11,
Dido1, Iqgap3, Dffb, Triap1, Gatc, Cdk5rap1, Pkn3, Ndufs8, Mrpl44, Gnaq, D430019H16Rik, Entpd1, Snai1, Rdm1, Vta1, Snx18, Miga2, Trap1, Asnsd1, Asdurf, Eef1akmt2, Ubtf, Polr3b, Fech, Scn3b,
Scn3a, Rsph3a, Mphosph9, Mtrfr, Zfr, Fra10ac1, Ptbp1, Eif1ad, Banf1, Topors, Tzmp1, Sphk2, Rpl18, Srsf10, Dtnb, Ky, Prdm4, Myom2, Cox7a1, Gatb, Haus6, Senp5, Rsrc2, Kntc1, Metap1,
Uspl1, Radil, C1qa, Vps28, Pnpla8, Slc60a2b, Dynlt2a2, Dynlt2a3, Tmem41b, Slc35b1, Fut2b, Ehd4, Osbpl9, Tma16, Rufy2, Tmem222, Gm8978, Mtmr10, Rnf139, Ubxn4, Rps6ka5, Nmt2, Slx1b, Bola2, Psmc6,
Kifc3, Ankrd35, Fbxo16, Rpl19, Dpy19l4, Cops2, Arpc3, Pdss1, E330034G19Rik, Trp53rka, Mpdu1, Clasp2, Gk5, Hacd2, Spag9, Crlf3, Opa3, Frat1, Mapkbp1, Stk40, Ifrd2, Rpp14, Htd2, Lrrc17, Optn,
Rps26, Snrpb, Brsk2, Ergic2, Zscan20, Prr14, Hcrt, Tmem167b, Zfpl1, Cdca5, Mtg1, Nle1, Tmem69, Pisd, Mrps18c, Helq, Luc7l, Rbm38, Mrpl39, Rpl3, Trip4, Cdk12, Cstf2t, Acot2, Cfap298,
Ube2j2, Zfp248, Pxt1, Ablim2, Sap30bp, Recql5, Dctn6, Trp53, Rnf216, Wdr46, Pfdn6, Zfp809, Tcte3, Urgcp, Gskip, Atg2b, Drg2, Stxbp5, Tctn3, Zwint, Zkscan7, Pym1, Polr2a, Preb, Mrpl12,
Wdr11, Il4ra, Rnd3, Map2k7, Krr1, Naaladl2, Cfap97, Arid1a, Pabpc1, Pafah2, Coq7, Cep170, Ctnnb1, Rbm42, Gorasp2, Gipc1, Ankle2, Bms1, Rnase6, Mob4, Lsm1, Bag4, Fut10, Med16, Zbtb12,
Pwwp3a, Cox6c, Mslnl, Eml1, Ddx24, Ccdc57, Pou2f1, Shroom3, Hdx, Usp1, Zfp568, Aurkaip1, AW146154, Ncam1, Marchf6, Cnot11, Akirin2, Xrcc1, Pinlyp, 4930579F01Rik, Wrap53, Trpm7, Sil1, Mpnd, 5730455P16Rik,
Slx9, Morc3, Mcf2l, Nop16, Ermardl1, Ermardl2, Keap1, Tubb4b, Nsa2, Gfm2, Clcn3, Coasy, Vwa7, Wsb1, Mpv17l, Med24, Fancc, Miga1, Banp, Clcn7, Tmem229b, Sdccag8, Btbd8, Tnrc18, Otud6b,
Ttc32, Atf6, Psph, Entpd7, Cct6a, Crocc, Utp3, Nectin2, Hmgcr, Ints4, Pigc, 4930558K02Rik, Oasl1, Senp8, Pacrgl, Zfp607b, Rps29, Asb2, Atg16l2, Psmd3, Plekhm3, Proser1, Eml4, Palb2, Dctn5,
Insr, Mkx, Rab7, Ptp4a1, Gtf3c6, Dhx8, Cdc42ep3, Khk, Zcwpw1, Mepce, Wdr41, Hdac10, Tmbim1, Stau2, Ankhd1, Tyw5, Maip1, Tubb2b, Nifk, Zfp142, Bcs1l, Gabbr2, Rasal3, Kdm3a, Rab17,
Mrpl1, Rps27a, Clhc1, Ift46, Or2w3b, Trappc3l, Slc7a11, Ift22, Rel, Isy1, Rps8, Wdr55, Sf3a3, Smarcd2, Gpn3, Fam216a, Lyrm7, Ark2n, Tomm7, Smg8, Polr1has, Polr1h, Xrn1, Kbtbd8, Mis18bp1,
Nudt1, Nfil3, Ncstn, Higd2a, Copa, Dcaf10, Ing4, Zc3hc1, Brf1, Atf4, Tox4, Rab2b, Trio, Ap3m2, Commd4, Rimbp2, Swi5, Golga2, Siral2, Hyou1, Polq, Nipal3, Prpf6, Calm1, Psmc2,
Get1, Ppil4, Lonrf1, Prkar2b, Hexb, Ccdc28b, Rad54l2, Syt14, Cipc, Phyh, Mrpl30, Mitd1, Guk1, Ppil3, Nif3l1, Lims1, Dnpep, Trp53rkb, Hexim1, Cep41, Timm9, 2700049A03Rik, Cd164, Amz2, Nat8f4,
Rsph3b, Pemt, Ubfd1, Ears2, C2cd5, Psmb6, Rhbdl2, Sgpp1, Tmem63c, Chct1, Ndfip1, Stn1, Gm5901, Slirp, Nrp, Alkbh1, Wipi2, Cdk1, Btbd17, Ermard, Mrnip, Rhobtb1, A930033H14Rik, Setx, Ccdc88a,
Polr2j, Cnot10, Kdelr2, Ripk4, Atad2, Pygm, Abca8b, Polr3e, Ap1g1, Pou2af2, Ube2l6, Myo1h, Mpc2, Dcaf6, Scn5a, Coq3, Srek1, Ndufb4, Card19, Tmem260, Tmub2, Rnf7, Hmgxb4, Zcchc14, Tyw1,
Sbds, Ube2q1, Tm2d1, Dhx16, Rsbn1, Kxd1, Kctd5, Hal, Zscan22, Hspe1, Hspd1, Eif4ebp1, Psma4, AY074887, Myo9a, Wdr36, Rnf135, Ahi1, Retreg1, Angel2, Syt7, Rab11a, Gmeb2, Rbm18, Mrrf,
Cap1, Actr3, Ist1, Zbtb40, Ppfia2, Myt1, Klhl20, Emc7, Pomk, Thrsp, Pias1, Alyref2, Wdfy1, Scp2, Aggf1, 3300002I08Rik, Zfp672, Ddx20, Xtbd1, Sde2, Taf7, Arhgef1, Ctnna3, Mical3, Ints5,
Asphd2, Defb36, Tada3, Arpc4, Ercc2, Slc35b2, Mrpl28, Zfand6, Zfp764, Pgk1, Dmac2, Mrpl3, Clptm1, Zfat, Taldo1, Slc16a10, Lhx5, Cxxc4, Zfp11, Ppif, Klhdc4, Slc35a2, Plppr4, Ppp2r5a, Rragb,
Tmcc1, Mon1b, Kmt2d, Foxj3, Mapk6, Kdm3b, Gadd45a, Cyth1, Fbxo42, Abcb8, Rptor, Myl12a, Adpgk, Sh3gl1, Mrpl40, Hira, Zbtb45, Cracdl, Als2, Pigo, Gripap1, Sorbs3, Stap2, Irak2, Cnot8,
Pnpla6, Ralbp1, Kifap3, Map2, Nfkbiz, Slc25a11, Rnf167, Nat10, Eef1ece2, Eef1akmt4, Alg3, Khsrp, Trmt2a, Ranbp1, Pdlim5, Dmap1, Mnat1, Aldh3b1, Smad1, Rrm1, Rhob, B4galnt4, Sgip1, Ddost, Abtb3,
Zfp287, Sec22b, Usp34, Phf21b, Fbxo31, Eno1, Trmt13, Ncbp2, Asxl2, Ncbp2as2, Saraf, Dusp3, Zfp207, Cdkl1, Rnf187, Atp5mg, Scn2a, Ptpn21, Tcf3, Ncbp3, Sppl2a, Ddx18, Ube2t, Rap1a, Sel1l3,
Fchsd2, Man2c1, Nfyc, Trim36, Crebzf, Casp8, Tbc1d19, Harbi1, Atg13, Cct8, Rcc2, Srpra, Sec23ip, Foxred1, Aacs, Rpl37, Map1s, Chrna9, Faim, Amigo1, Pno1, Cdc25a, Zfp609, Rnf149, Ndufaf1,
Miso1, Scaf1, Vps25, Phactr2, Hddc3, Isyna1, Slc39a3, Fam227b, Dtwd1, Cbfa2t3, Mif, Polr1f, Rab33b, Pcbp2, Lrp8, Sfpq, Ccdc126, Ece2, Ciroz, Rfx2, Zbtb21, Slc15a4, Rnase1, Ddo, Snrpd3,
Gucd1, Mrps23, Rps19, Prkab2, Ciao2b, Chchd2, Tfg, Klf6, Ylpm1, Tmem179b, Mgst3, Bbx, Hsp90ab1, Vps18, Ints14, Sdk1, Srp68, Adat1, Gtf2f2, Cs, Cdsn, Ccni, 2010109A12Rik, Ints12, Gstcd,
Ola1, Ubald1, Ppip5k2, Naxd, Gin1, Nfkbil1, Atp6v1g2, Rmp24, Tefm, Hells, Pomt2, Rrp8, Pcolce, Ilk, Tmem64, Tagln2, Nr4a2, Mynn, Chaf1b, Uqcc3, Mink1, Neu3, Ndufs3, Lrif1, Kbtbd4
